colon adenoma
Mus musculus, Alliance of Genome Resources disease annotations

A colonic benign neoplasm that has material basis in epithelial tissue with glandular origin.

Identifier: DOID:0050912
Parent terms: is a colonic benign neoplasm; is a adenoma
Evidence codes: IEA electronic annotation

Associated genes (7):
- Tet2 (tet methylcytosine dioxygenase 2): marker via orthology, IEA based on TET2 (Hsa)
- Ccnd1 (cyclin D1): marker via orthology, IEA based on CCND1 (Hsa)
- Rbp4 (retinol binding protein 4, plasma): marker via orthology, IEA based on RBP4 (Hsa)
- Axin2 (axin 2): marker via orthology, IEA based on AXIN2 (Hsa)
- Chka (choline kinase alpha): marker via orthology, IEA based on CHKA (Hsa)
- Ccnd2 (cyclin D2): marker via orthology, IEA based on CCND2 (Hsa)
- Rac1 (Rac family small GTPase 1): marker via orthology, IEA based on RAC1 (Hsa)
